Monilethrix
Homo sapiens, Human Phenotype Ontology gene annotations

The hair shaft has a beaded appearance due to the presence of elliptical nodes that have the diameter of normal hair and are medullated, regularly separated by internodes that are narrow, devoid of medulla and are the site of fracture.

Identifier: HP:0032470
Parent terms: is a Abnormal hairshaft morphology

Genes with this phenotype in their diseases (3):
- ASL (argininosuccinate lyase): Argininosuccinic aciduria (ORPHA:23, frequent)
- KRT81 (keratin 81): monilethrix 2 (OMIM:621169, 2/2)
- KRT83 (keratin 83): monilethrix-3 (OMIM:621170, 3/3)
